Organism: Homo sapiens
Source: Harmonizome dataset PFOCR Pathway Figure Associations 2024
Set type: pathway
Association: protein-pathway associations extracted from figures in published literature
Measurement: association by literature curation

Genes (10):
- APC (APC regulator of Wnt signaling pathway)
- CTNNB1 (catenin beta 1)
- DAAM1 (dishevelled associated activator of morphogenesis 1)
- PTK7 (protein tyrosine kinase 7 (inactive))
- RACK1 (receptor for activated C kinase 1)
- RHO (rhodopsin)
- ROR2 (ROR family WNT receptor 2)
- VANGL2 (VANGL planar cell polarity protein 2)
- WNT1 (Wnt family member 1)
- WNT11 (Wnt family member 11)

Gene set: PMC3166557__F2
Planar Cell Polarity Pathway - Coordinating morphogenetic cell behaviors with embryonic polarity (Pathway Figure Optical Character Recognition, )
Study: PMC3166557
Link: https://pfocr.wikipathways.org/figures/PMC3166557__F2.html
